Organism: Homo sapiens
Source: ChEA3 tissue library, skin
Content: genes co-expressed with the factor in samples of this tissue

Co-expressed genes (299):
GLP1R, PTCH1, AC073135.4, AC093084.1, PCARE, PCDHGB1, BNIP3P32, RP11-638D14.1, SLC5A9, TFAP2B, FRG2FP, RPL7P40, SAGE1, FAM197Y8, FOXR2, KIF12, VENTXP3, FAM197Y7, CYCSP6, VN1R85P, RP11-157F24.1, NAA11, FAR2P2, RP11-167P23.4, OR51B5,
COL9A3, SERPINA3, RP11-424E7.6, LRP8, AC012512.1, LMX1B, ALK, PMPCAP1, PES1P1, PCDHA3, OR51B2, RP11-299H22.3, OR8G1, ZFC3H1, RP11-21I4.3, PCDHA8, AACSP1, RP11-218E15.1, OR51B8P, RP11-702C7.1, OR51B3P, OR8G3, NBPF5P, ADAM22, PCDHB5,
GBA3, OR51I1, RP11-601H16.1, AC073091.2, SSX6P, DUXAP9, RAC1P9, MYH13, SRSF1P1, MYH4, OR52D1, MED15P1, AKAP8P1, GOLGA2P11, OR8D1, KLF2P1, MEOX2, RP11-335E8.1, ANKRD30A, OR10D3, CTD-2269E23.3, CHD6, PCDHB12, ACP6, RP11-467M13.3,
XAGE3, SUCLA2P2, MYH1, POTEI, OR51I2, RP11-42L13.3, GS1-600G8.4, UCP2, LRIG3, ATXN3L, OR8G2P, OR51AB1P, OGT, TUBB1P2, EYA4, INPP5F, TPTE, RP11-330M2.4, BAGE2, OR51M1, FAT3, OR8D2, TBX10, RP13-492C18.2, MED15P7,
AC000374.1, SLC26A2, OR51B6, SOX5, OR8B2, EIF3FP1, SALL4P1, RP11-419C19.1, OR51Q1, POTEE, OR51J1, AC104389.31, RP11-275A14.1, RP11-536C10.10, NF1P6, PCDHA7, EIF4EBP2P3, WI2-88277B6.1, OR8B10P, RYR2, MYSM1, RP11-419C19.3, NXF2, ZNF608, MS4A13,
PCDHB17P, PCDHA2, NFYAP1, SYTL5, OR8X1P, AC009310.1, STIM2, OR8B6P, RP11-262H14.5, OR8B8, CENPIP1, SLC25A24P2, RP11-697E23.1, PCLO, POTEG, NR2C2, PPFIBP1, MTAP, GTF2IP13, WDR27, SPICE1, ITGB3, OR8B4, OR51A10P, BUD31P1,
RPL32P14, MELTF, MGAT2P1, SLC25A24P1, OR8Q1P, CCDC144NL, GRIA2, ABI3BP, FAR2P1, RPP40P1, SLITRK5, CACNA2D2, OR8C1P, BOD1L1, TUFMP1, RARRES2P2, DMRTA1, CT45A5, CTD-2269E23.2, DPY19L3, SPATA31C2, AL050303.11, SLC5A3, RP11-536C10.26, ERBB3,
POU2F1, TMTC2, DOCK4, TMPRSS5, SUCLG2P4, BIRC6, TAS2R3, ACTBL2, OR8B9P, AC026348.1, RP11-274B21.1, NF1, SOHLH2, RP13-146A14.1, PDCD11, NF1P8, PCDHB6, HMGCR, SSX2, GRAMD4P2, PHEX, DDX17, OR8A2P, OR51K1P, AL356585.1,
AL356585.2, PRKX, E2F6P3, DYNC2H1, ABCC12, RBM39, PCDHA11, VWA8, RP11-345K9.3, PHF3, AC136616.1, FAR2P4, AC015922.5, COL19A1, SLC6A10P, RP11-498E11.2, CLPSL1, MMP16, RP11-655G22.2, OR6L2P, OR8G5, RBP2, RP11-307E17.11, EPHA3, NSUN5P1,
MZF1, SHROOM4, LGALS8, URB1, TUBB8P1, PFKFB4, SFRP5, CBLL2, RNF183, PCDHA10, RBM12B, BX004987.1, GFRA3, PHB2, ANKRD18A, LA16C-3G11.7, POTEF, RP11-288C17.1, RHPN1, CTD-2134P3.2, CREBZF, CT45A10, PHF2P2, KMT2C, RBMY1B,
SCML2P1, AL589743.1, MAGEA8, BACH2, TP53TG3GP, DCAF8, TRPM3, CCDC144BP, RP11-366M4.14, TUBB8P11, SMPD4P2, SLC16A6P1, OR2L8, OR13G1, FUBP1, MGAT2P2, AP000769.1, CAND1, SERPINA5, OR8B1P, AC104057.1, BX072566.1, H2AC1, NBPF4, HOMER2P1,
H2BC1, AC104073.1, DNHD1, OR3D1P, CLDN19, BTAF1, FREM2, THADA, ATR, RP11-1415C14.3, SMG1P5, RARRES2P10, DPPA3P3, GRM8, PCDHA6, RP11-454P7.3, HERC2P2, UHRF2, YJEFN3, ZNF648, MAGEA11, RP11-667F9.1, TMEM161B, FP325317.1

Transcription factor: ZNF676 (zinc finger protein 676)
